Organism: Homo sapiens
Source: Rat Genome Database disease ontology annotations
Evidence codes: IAGP association of genotype and phenotype

Genes annotated directly (1):
- YWHAG (tyrosine 3-monooxygenase/tryptophan 5-monooxygenase activation protein gamma): IAGP from ClinVar; IAGP from OMIM; IAGP from ClinVar PMID:23934111; 2 more

Disease: developmental and epileptic encephalopathy 56
A developmental and epileptic encephalopathy characterized by early-onset seizures in most patients, intellectual disability, and variable behavioral abnormalities that has material basis in heterozygous mutation in the YWHAG gene on chromosome 7q11.
Identifier: DOID:0080282
Synonyms: DEE56; early infantile epileptic encephalopathy 56; EIEE56; YWHAG-RELATED CONDITION
Parent terms: is a early infantile epileptic encephalopathy; is a autosomal dominant disease; is a developmental and epileptic encephalopathy
